Organism: Mus musculus
Source: miEAA, NPInter mature

microRNAs (19):
- mmu-miR-335-5p
- mmu-miR-411-3p
- mmu-miR-7229-5p
- mmu-miR-1192
- mmu-miR-301a-3p
- mmu-miR-544-5p
- mmu-miR-495-3p
- mmu-miR-32-5p
- mmu-miR-6240
- mmu-miR-199b-5p
- mmu-miR-452-3p
- mmu-miR-199a-5p
- mmu-miR-107-3p
- mmu-miR-497a-5p
- mmu-miR-103-3p
- mmu-miR-582-5p
- mmu-miR-376c-3p
- mmu-miR-301b-3p
- mmu-miR-139-5p

microRNA set: NONMMUG031740
